Set: 639-V
Species: Homo sapiens
Database: Enrichr library DepMap CRISPR GeneDependency CellLines 2023
Set type: genes whose CRISPR knockout reduces the fitness of a cancer cell line
Resource: https://depmap.org/

Genes (410):
AARS2, AASDHPPT, ACSL3, ADAT2, ADAT3, ADRM1, AIFM1, AKR1B15, ALG10B, ANAPC13, ANKRD49, ARPC2, ASCC3, ASH2L, ASNS, ATP23, ATP5MGL, ATXN10, ATXN7L3, AURKAIP1, B3GAT3, BAP1, BARD1, BCAR1, BCAR3,
BCS1L, BECN1, BRAP, BRAT1, BRCA1, BRCA2, BRD2, BTAF1, C18ORF21, C1D, C7orf25, C9orf78, CA5A, CACNB3, CAD, CASC3, CCDC137, CCDC144A, CDH2, CDIN1, CDK5RAP3, CDS2, CEPT1, CHD8, CHTF8,
CHTOP, CIAO2A, CIRSR, CIT, CKS2, CNN2, CNOT11, COA5, COA6, COA7, COASY, COG2, COG4, COX4I1, COX5B, COX6C, COXFA4, CREBBP, CTAGE9, CTNNA1, CTNNB1, CWC25, CYC1, DARS2, DCAF15,
DCP2, DCPS, DCTN1, DDN, DDX19A, DHODH, DHX35, DIAPH3, DICER1, DLST, DNAJB12, DNAJB6, DNLZ, DOLK, DPH1, DPH2, DPH5, DPH6, E2F1, EARS2, EEFSEC, EFNA3, EIF2AK4, EIF5B, ELMO2,
EMC1, EMC4, ERAL1, EXOC4, EXOC8, EXT1, EXT2, EXTL3, FAF2, FARS2, FCHO2, FERMT2, FGFR1, FIS1, FKBPL, FLII, FOSL1, FOXO3, FOXO3B, FOXR1, GABARAP, GADD45GIP1, GATB, GATC, GEN1,
GET1, GFM1, GFM2, GGCX, GGNBP2, GJA3, GMNN, GOLGA6D, GOLGA6L6, GOLGA8M, GOLGA8N, GOLGA8R, GOT2, GPATCH1, GSDMA, GTF3C6, GTPBP1, GTPBP2, H2AC25, H2BC3, H4C1, HARS2, HEATR3, HEMK2, HEXIM1,
HNRNPA1, HNRNPA1L2, HSD17B10, HSPA14, HUS1, IDH3A, IMMT, IMPDH2, INHBE, INTS13, INTS14, INTS15, IPPK, ISCA1, IST1, ITGA2B, ITGAV, ITGB5, ITPK1, JMJD6, JUNB, KAT2A, KATNB1, KCTD10, KDM8,
KDSR, KIF14, KLF16, KMT5B, KRT18, KRTAP17-1, KRTAP5-3, LARS2, LCE1B, LENG1, LENG8, LGALS9B, LIAS, LIG1, LRRC37A2, LSM12, LST1, MANF, MBTPS2, MCMBP, MED7, MEN1, MIPEP, MIX23, MLX,
MORC2, MPHOSPH8, MRE11, MRPL11, MRPL12, MRPL13, MRPL14, MRPL15, MRPL16, MRPL18, MRPL19, MRPL2, MRPL20, MRPL22, MRPL23, MRPL24, MRPL28, MRPL30, MRPL40, MRPL42, MRPL44, MRPL46, MRPL47, MRPL48, MRPL9,
MRPS15, MRPS17, MRPS18B, MRPS2, MRPS25, MRPS26, MRPS27, MRPS28, MRPS33, MRPS35, MRPS6, MRPS7, MRPS9, MSL1, MTF1, NAA35, NAA80, NAF1, NARS2, NCKAP1, NCOA4, NDE1, NFATC2IP, NIPBL, NME6,
NPEPPS, NSMCE1, NSMCE2, NSUN4, NUP35, NUP58, NUTM2A, NXT1, OLA1, OR1E2, OR4C46, OR51I2, OR6C6, OR7G2, ORC3, PALB2, PARN, PARS2, PAXIP1, PC, PCNP, PCNX3, PDCD5, PDCD6IP, PDCL,
PDCL3, PEX6, PHF12, PI4KB, PIK3R4, PINX1, PKN2, PMVK, PNISR, PNKP, POLG, POLG2, POLR1D, POLR1G, POLR3D, POT1, PRAMEF18, PRCC, PRDX2, PRORP, PRRC2A, PRUNE1, PSTK, PTBP1, PTCD1,
PTK2, PTMS, PXN, PYM1, QRSL1, RAB10, RAD51B, RARS2, RB1CC1, RBM10, RBM15, RBM18, RCC1L, RELA, REV3L, RGPD4, RHOA, RIC8A, RIF1, RMI2, RNASEH2A, RNASEH2C, RNF168, RPIA, RRP36,
RSAD1, RTRAF, SCAF1, SCNM1, SCO2, SDHA, SDHAF2, SDHB, SEC62, SEPHS2, SEPSECS, SEPTIN2, SETD2, SLC25A26, SLC25A28, SLC25A38, SLC35B2, SLC39A10, SLMAP, SOCS3, SOWAHC, SPAG5, SPATA31A7, SPNS1, SSBP1,
SUZ12, SVBP, SYNCRIP, TADA2A, TAF13, TAF1D, TAF5L, TBC1D28, TBL1XR1, TEFM, TEKT4, TEN1, TFAP4, TFB1M, TKT, TMCO6, TMEM41B, TNPO1, TOR2A, TPRKB, TRAF2, TRMT10C, TRMT61A, TRUB2, TSEN34,
TSFM, TUBB4B, TUFM, TWNK, TXNRD1, UBE2S, UBE2V1, UFC1, UMPS, UNC50, UQCR10, UQCR11, UQCRB, UQCRQ, UTP14A, VCL, VEZT, VPS16, VPS4A, VTA1, VTI1B, WARS2, WDR73, WDR76, WHAMM,
XRCC2, XYLT2, YAP1, YEATS2, ZC3H13, ZNF236, ZNF468, ZNF658, ZNHIT1, ZNRD2
